Phenotype: Left superior vena cava draining to coronary sinus
Species: Homo sapiens
Database: Human Phenotype Ontology gene annotations
Description: A persistent left superior vena cava (PLSVC) that drains into the right atrium via the coronary sinus. This is the case in 80-92% of cases of PLSVC and results in no hemodynamic consequence.
Identifier: HP:0011670
Parent terms: is a Bilateral superior vena cava

Genes with this phenotype in their diseases (6):
- PRKACB (protein kinase cAMP-activated catalytic subunit beta): cardioacrofacial dysplasia 2 (OMIM:619143, 1/4)
- SLC29A3 (solute carrier family 29 member 3): H syndrome (OMIM:602782, 1/8)
- ZIC3 (Zic family zinc finger 3): heterotaxy, visceral, 1, X-linked (OMIM:306955, 1/2)
- MED25 (mediator complex subunit 25): Basel-Vanagaite-Smirin-Yosef syndrome (ORPHA:464738, occasional)
- KDM6B (lysine demethylase 6B): neurodevelopmental disorder with coarse facies and mild distal skeletal abnormalities (OMIM:618505, 1/1)
- CIROP (ciliated left-right organizer metallopeptidase): visceral heterotaxy 12 (OMIM:619702, 3/42)
